Organism: Homo sapiens
Source: Enrichr library Rare Diseases AutoRIF Gene Lists
Set type: genes associated with a disease
Resource: https://amp.pharm.mssm.edu/geneshot/

Genes (12):
- PAX6 (paired box 6)
- MLN (motilin)
- SOX3 (SRY-box transcription factor 3)
- INS (insulin)
- SLC4A11 (solute carrier family 4 member 11)
- GUCY2D (guanylate cyclase 2D, retinal)
- PAX2 (paired box 2)
- CDR1 (cerebellar degeneration related 1)
- DAP (death associated protein)
- PTER (phosphotriesterase related)
- FST (follistatin)
- ITPR1 (inositol 1,4,5-trisphosphate receptor type 1)

Gene list: Nystagmus 3 congenital autosomal dominant
